hsa-miR-4761-3p
Homo sapiens, Harmonizome dataset TargetScan Predicted Conserved microRNA Targets

Link: http://www.targetscan.org/cgi-bin/targetscan/vert_70/targetscan.cgi?mirg=hsa-miR-4761-3p
Set type: microRNA
Association: target gene-microRNA associations predicted using conserved miRNA seed sequences
Measurement: association by computational motif search

Genes (130):
- OTUD4 (OTU deubiquitinase 4)
- FAM170B (family with sequence similarity 170 member B)
- KBTBD2 (kelch repeat and BTB domain containing 2)
- ESRRB (estrogen related receptor beta)
- PTPRB (protein tyrosine phosphatase receptor type B)
- CALCOCO2 (calcium binding and coiled-coil domain 2)
- SMARCA5 (SNF2 related chromatin remodeling ATPase 5)
- ZNF106 (zinc finger protein 106)
- YWHAQ (tyrosine 3-monooxygenase/tryptophan 5-monooxygenase activation protein theta)
- NABP1 (nucleic acid binding protein 1)
- INPPL1 (inositol polyphosphate phosphatase like 1)
- CCNL1 (cyclin L1)
- FGF14 (fibroblast growth factor 14)
- KDM5A (lysine demethylase 5A)
- CDK2AP2 (cyclin dependent kinase 2 associated protein 2)
- LTN1 (listerin E3 ubiquitin protein ligase 1)
- TLN1 (talin 1)
- FYTTD1 (forty-two-three domain containing 1)
- TENT5A (terminal nucleotidyltransferase 5A)
- BIRC6 (baculoviral IAP repeat containing 6)
- ZBTB43 (zinc finger and BTB domain containing 43)
- EIF4G2 (eukaryotic translation initiation factor 4 gamma 2)
- FRMPD4 (FERM and PDZ domain containing 4)
- ATG2B (autophagy related 2B)
- RIC8B (RIC8 guanine nucleotide exchange factor B)
- SLC16A14 (solute carrier family 16 member 14)
- MAGI1 (membrane associated guanylate kinase, WW and PDZ domain containing 1)
- MAP2K7 (mitogen-activated protein kinase kinase 7)
- RAD23B (RAD23 nucleotide excision repair protein B)
- PARVA (parvin alpha)
- CDC42BPA (CDC42 binding protein kinase alpha)
- ZNF281 (zinc finger protein 281)
- TMEM38B (transmembrane protein 38B)
- ZFAND5 (zinc finger AN1-type containing 5)
- EIF2S1 (eukaryotic translation initiation factor 2 subunit alpha)
- USP42 (ubiquitin specific peptidase 42)
- CHD6 (chromodomain helicase DNA binding protein 6)
- ZIC3 (Zic family zinc finger 3)
- SOCS4 (suppressor of cytokine signaling 4)
- CHRDL1 (chordin like 1)
- ATP2B1 (ATPase plasma membrane Ca2+ transporting 1)
- CLASP1 (cytoplasmic linker associated protein 1)
- PITPNA (phosphatidylinositol transfer protein alpha)
- EFR3B (EFR3 homolog B)
- NDUFB9 (NADH:ubiquinone oxidoreductase subunit B9)
- STXBP1 (syntaxin binding protein 1)
- PEX19 (peroxisomal biogenesis factor 19)
- GCNT2 (glucosaminyl (N-acetyl) transferase 2 (I blood group))
- WWP2 (WW domain containing E3 ubiquitin protein ligase 2)
- FNDC3B (fibronectin type III domain containing 3B)
- GLCE (glucuronic acid epimerase)
- SSR1 (signal sequence receptor subunit 1)
- SAMD12 (sterile alpha motif domain containing 12)
- MTAP (methylthioadenosine phosphorylase)
- FBXO41 (F-box protein 41)
- JUND (JunD proto-oncogene, AP-1 transcription factor subunit)
- XKR6 (XK related 6)
- BCL2 (BCL2 apoptosis regulator)
- VEZF1 (vascular endothelial zinc finger 1)
- PPP3CA (protein phosphatase 3 catalytic subunit alpha)
- IP6K3 (inositol hexakisphosphate kinase 3)
- KLF12 (KLF transcription factor 12)
- SYT9 (synaptotagmin 9)
- FBXO34 (F-box protein 34)
- ZBTB8A (zinc finger and BTB domain containing 8A)
- INO80D (INO80 complex subunit D)
- GPR85 (G protein-coupled receptor 85)
- SRSF4 (serine and arginine rich splicing factor 4)
- CUX1 (cut like homeobox 1)
- COPS2 (COP9 signalosome subunit 2)
- CNTNAP1 (contactin associated protein 1)
- ESRRA (estrogen related receptor alpha)
- TMEM26 (transmembrane protein 26)
- MTDH (metadherin)
- CLCN5 (Cl-/H+ antiporter 5)
- SNX18 (sorting nexin 18)
- NOCT (nocturnin)
- BCKDK (branched chain keto acid dehydrogenase kinase)
- EPDR1 (ependymin related 1)
- SPRY3 (sprouty RTK signaling antagonist 3)
- PTPRD (protein tyrosine phosphatase receptor type D)
- SLC35C1 (solute carrier family 35 member C1)
- MTCP1 (mature T cell proliferation 1)
- VPS53 (VPS53 subunit of GARP complex)
- LIFR (LIF receptor subunit alpha)
- LOXL4 (lysyl oxidase like 4)
- GRIK3 (glutamate ionotropic receptor kainate type subunit 3)
- NUCKS1 (nuclear casein kinase and cyclin dependent kinase substrate 1)
- KIAA0513 (KIAA0513)
- ADCYAP1 (adenylate cyclase activating polypeptide 1)
- PPP1R9B (protein phosphatase 1 regulatory subunit 9B)
- ZNF24 (zinc finger protein 24)
- SCNM1 (sodium channel modifier 1)
- SHISA9 (shisa family member 9)
- TNFAIP8L2-SCNM1 (TNFAIP8L2-SCNM1 readthrough)
- NLGN2 (neuroligin 2)
- KCMF1 (potassium channel modulatory factor 1)
- ACADSB (acyl-CoA dehydrogenase short/branched chain)
- HNRNPU (heterogeneous nuclear ribonucleoprotein U)
- TNFAIP3 (TNF alpha induced protein 3)
- NMNAT2 (nicotinamide nucleotide adenylyltransferase 2)
- RGS14 (regulator of G protein signaling 14)
- SLC22A15 (solute carrier family 22 member 15)
- SYT2 (synaptotagmin 2)
- CAMKV (CaM kinase like vesicle associated)
- ITCH (itchy E3 ubiquitin protein ligase)
- SMYD5 (SMYD family member 5)
- RC3H1 (ring finger and CCCH-type domains 1)
- CRHR1 (corticotropin releasing hormone receptor 1)
- KCNQ4 (potassium voltage-gated channel subfamily Q member 4)
- FBRS (fibrosin)
- THRA (thyroid hormone receptor alpha)
- PRP4K (pre-mRNA processing factor kinase PRP4K)
- PPP1CB (protein phosphatase 1 catalytic subunit beta)
- LPIN2 (lipin 2)
- DCX (doublecortin)
- PURB (purine rich element binding protein B)
- THRB (thyroid hormone receptor beta)
- KLF3 (KLF transcription factor 3)
- SORT1 (sortilin 1)
- TLCD5 (TLC domain containing 5)
- GALNT16 (polypeptide N-acetylgalactosaminyltransferase 16)
- RIMOC1 (RAB7A interacting MON1-CCZ1 complex subunit 1)
- SPPL3 (signal peptide peptidase like 3)
- ANKRD52 (ankyrin repeat domain 52)
- EPM2AIP1 (EPM2A interacting protein 1)
- TFCP2L1 (transcription factor CP2 like 1)
- XRRA1 (X-ray radiation resistance associated 1)
- FBXO10 (F-box protein 10)
- BCL2L2 (BCL2 like 2)
